NONHSAG038263
Homo sapiens, miEAA, NPInter mature

microRNAs (7):
- hsa-miR-132-3p
- hsa-miR-144-3p
- hsa-miR-199a-5p
- hsa-miR-199b-5p
- hsa-miR-212-5p
- hsa-miR-3129-5p
- hsa-miR-494-3p
